GPR89C
Homo sapiens, Enrichr library BioPlex 2017

Set type: proteins that physically interact with the named protein or belong to its complex
Resource: http://bioplex.hms.harvard.edu/

Genes (11):
P2RY1, GABRE, SLC4A8, MAS1, APLNR, SERINC1, ST3GAL1, GDPD5, TXNDC15, TMEM63A, B4GALT3
